Phenotype: decreased rate of microtubule polymerization during vegetative growth
Species: Schizosaccharomyces pombe
Database: PomBase single-locus phenotype annotations
Description: A  microtubule cytoskeleton organization phenotype observed in the vegetative growth phase of the life cycle in which microtubule polymerization, i.e. the addition of tubulin dimers to the plus end of a microtubule, occurs at a lower rate, or speed, than normal.
Identifier: FYPO:0005703
Synonyms: decreased microtubule plus end growth rate; decreased microtubule polymerization rate; decreased rate of microtubule growth; decreased rate of microtubule polymerisation; decreased rate of microtubule polymerisation during vegetative growth; reduced rate of microtubule polymerization
Parent terms: is a abnormal rate of microtubule polymerization during vegetative growth
Child terms with annotated genes: decreased rate of interpolar microtubule polymerization during mitotic anaphase B (2); decreased rate of cytoplasmic microtubule polymerization during mitotic interphase (2)

Genes whose perturbation gives this phenotype (2):
- alp14 (microtubule polymerase alp14): alp14delta (deletion, microscopy) PMID:33925026
- atb2 (tubulin alpha 2): atb2-983 (amino_acid_mutation, Not assayed or wild type, cell growth assay) PMID:16394105

Further genes annotated to more specific terms (4):
- mal3 (microtubule-binding protein Mal3)
- peg1 (CLASP family microtubule-associated protein)
- rqc2 (ribosome quality control complex subunit Rqc2)
- tea2 (kinesin family plus-end directed microtubule motor Tea2)
